Organism: Xenopus laevis
Source: Alliance of Genome Resources disease annotations
Evidence codes: IEA electronic annotation

Associated genes (2):
- micu1.S (mitochondrial calcium uptake 1 S homeolog): implicated via orthology, IEA based on MICU1 (Hsa)
- micu1.L (mitochondrial calcium uptake 1 L homeolog): implicated via orthology, IEA based on MICU1 (Hsa)

Disease: myopathy with extrapyramidal signs
A myopathy characterized by early childhood onset of proximal muscle weakness, with development of progressive extrapyramidal motor signs in most patients, and learning disabilities that has material basis in compound heterozygous or homozygous mutation in the MICU1 gene on chromosome 10q22.1.
Identifier: DOID:0111335
Synonyms: MICU1-RELATED CONDITION; MICU1-RELATED DISORDERS; MPXPS; proximal myopathy with extrapyramidal signs
Parent terms: is a autosomal recessive disease; is a myopathy; is a Muscle Weakness
